age related macular degeneration 14
Homo sapiens, Alliance of Genome Resources disease annotations

An age related macular degeneration associated with variation at or near the C2 and CFB genes on chromosome 6p21.

Identifier: DOID:0110026
Synonyms: ARMD14
Parent terms: is a age related macular degeneration
Evidence codes: IAGP association of genotype and phenotype

Associated genes (2):
- C2 (complement C2): implicated, IAGP
- CFB (complement factor B): implicated, IAGP
